phosphotransferase activity, alcohol group as acceptor
Sus scrofa, Gene Ontology annotations

Catalysis of the transfer of a phosphorus-containing group from one compound (donor) to an alcohol group (acceptor).

Identifier: GO:0016773
Parent terms: is a transferase activity, transferring phosphorus-containing groups
Child terms with annotated genes: tRNA 2'-phosphotransferase activity (1); NAD+ kinase activity (2); adenylylsulfate kinase activity (2); choline kinase activity (2); dephospho-CoA kinase activity (2); ATP-dependent diacylglycerol kinase activity (11); dolichol kinase activity (1); ethanolamine kinase activity (4); galactokinase activity (2); glycerol kinase activity (4); glycerone kinase activity (1); hexokinase activity (4); ketohexokinase activity (1); mevalonate kinase activity (1); pantothenate kinase activity (3); protein kinase activity (528); pyruvate kinase activity (2); ribokinase activity (1); D-xylulokinase activity (1); phosphofructokinase activity (7); pyridoxal kinase activity (1); sphingosine kinase activity (2); riboflavin kinase activity (1); glycerate kinase activity (1); N-acylmannosamine kinase activity (2); D-ribulokinase activity (1); nucleoside kinase activity (4); N-acetylgalactosamine kinase activity (1); ADP-specific glucokinase activity (1); L-seryl-tRNA(Sec) kinase activity (1); gluconokinase activity (1); acylglycerol kinase activity (2); alkylglycerol kinase activity (3); glucose-1,6-bisphosphate synthase activity (1); hydroxylysine kinase activity (1); nucleoside phosphotransferase activity (1); fucokinase activity (1); ribosylnicotinamide kinase activity (3); sedoheptulokinase activity (1); triokinase activity (1); polynucleotide 5'-hydroxyl-kinase activity (4); inositol tetrakisphosphate kinase activity (2); inositol trisphosphate kinase activity (4); phosphatidylinositol kinase activity (21); nicotinate riboside kinase activity (3); seryl-selenocysteinyl-tRNA kinase activity (1); protein-ribulosamine 3-kinase activity (2); inositol pentakisphosphate kinase activity (1)
Aspect: molecular function
Further genes annotated only to more specific terms: 616
Evidence codes: IBA biological aspect of ancestor; IEA electronic annotation

Genes annotated directly (3):
- LOC102161156 (protein O-mannose kinase): enables, IBA; IEA
- FNTA (farnesyltransferase, CAAX box, subunit alpha): enables, IBA
- FAM20B (FAM20B glycosaminoglycan xylosylkinase): enables, IBA; IEA

Genes annotated directly: enables, IEA (9):
A0A287BD08, ADPGK, FGGY, GALK1, GALK2, GK, GK2, GK5, PIK3C3

Shown not to apply (1):
- FAM20A (FAM20A golgi associated secretory pathway pseudokinase): enables, IBA
